PMC6714804-JVI.00714-19-sd003.xlsx-Beau Vs Mock TS down-Unnamed 1
Homo sapiens, Enrichr library Rummagene signatures

Study: PMC6714804
Set type: gene sets mined from supplementary tables of open-access papers
Resource: https://rummagene.com/

Labelled down (94):
HMGB3, RAPGEF3, MORN4, UGP2, PPP1R9B, HMGB1, DAPK3, IDE, PLEKHS1, TTYH3, H1-10, NES, CHGB, RAB5B, OTUD5, RCN1, SPP1, BMS1, NT5DC2, CD59, SLC16A1, APOA1, EPB41L1, CYB5A, CD24,
PYGL, BAHCC1, SLC7A5, SDK1, GOLGB1, DPYSL3, CBFB, SLC26A3, WLS, ABCF3, SLC39A14, TBC1D15, NPNT, ABCA2, PA2G4, PRELID1, CAD, ANGPTL2, MEMO1, RAB34, PRSS35, YAP1, MORF4L1, WIPI1, SMAD4,
ALDH2, PGRMC1, DCXR, MTSS2, HK1, CDCA7L, EIF3F, SEC63, PPFIBP1, SLC25A5, SMARCC1, BMF, SERP1, BPGM, NATD1, SNX17, TF, LAMB1, CDC42SE2, RAB3IP, PPL, MAP1A, LRP2, ARL1, UBTF,
CP, ACTA1, XPO5, FADS1, SORBS2, DCDC2, VNN1, IGF1R, NID1, WWC2, RNF20, EDEM3, WBP1, CCDC6, SNX12, FTH1, HTRA1, GNAO1, LRIG3
